positive regulation of blood vessel endothelial cell proliferation involved in sprouting angiogenesis
Canis lupus familiaris, Gene Ontology annotations

Any process that activates or increases the frequency, rate or extent of blood vessel endothelial cell proliferation involved in sprouting angiogenesis.

Identifier: GO:1903589
Synonyms: up regulation of blood vessel endothelial cell proliferation involved in sprouting angiogenesis; up-regulation of blood vessel endothelial cell proliferation involved in sprouting angiogenesis; upregulation of blood vessel endothelial cell proliferation involved in sprouting angiogenesis
Parent terms: is a positive regulation of endothelial cell proliferation; is a regulation of blood vessel endothelial cell proliferation involved in sprouting angiogenesis
Regulates: positively regulates blood vessel endothelial cell proliferation involved in sprouting angiogenesis
Aspect: biological process
Evidence codes: IBA biological aspect of ancestor; IEA electronic annotation

Genes annotated directly (1):
- JCAD (junctional cadherin 5 associated): involved in, IBA; IEA

Genes annotated directly: involved in, IEA (6):
FGFBP1, AGTR1, HMOX1, GATA2, PPP1R16B, NUS1
